Organism: Mus musculus
Source: miEAA, miRBase Chromosomes mature

microRNAs (196):
mmu-miR-297b-5p, mmu-miR-467c-5p, mmu-miR-466c-5p, mmu-miR-669o-5p, mmu-miR-6340, mmu-miR-129b-3p, mmu-miR-7665-5p, mmu-miR-219b-5p, mmu-miR-7655-3p, mmu-miR-8093, mmu-miR-467e-5p, mmu-miR-297c-5p, mmu-miR-669e-3p, mmu-miR-669p-5p, mmu-miR-466e-3p, mmu-miR-467b-3p, mmu-miR-674-5p, mmu-miR-1955-3p, mmu-miR-467c-3p, mmu-miR-669m-5p, mmu-miR-7221-5p, mmu-miR-467a-5p, mmu-miR-7003-5p, mmu-miR-511-5p, mmu-miR-7003-3p,
mmu-miR-7002-5p, mmu-miR-2861, mmu-miR-3154, mmu-miR-466a-3p, mmu-miR-695, mmu-miR-103-3p, mmu-miR-6336, mmu-miR-3090-3p, mmu-miR-669l-5p, mmu-miR-669c-5p, mmu-miR-129-2-3p, mmu-miR-296-5p, mmu-miR-669d-2-3p, mmu-miR-7006-5p, mmu-miR-6996-5p, mmu-miR-466n-5p, mmu-miR-3088-3p, mmu-miR-7002-3p, mmu-miR-466d-5p, mmu-miR-466m-3p, mmu-miR-3089-5p, mmu-miR-1902, mmu-miR-6997-3p, mmu-miR-130a-3p, mmu-miR-7664-5p,
mmu-miR-1951, mmu-miR-7678-5p, mmu-miR-298-3p, mmu-miR-466p-3p, mmu-miR-3091-5p, mmu-miR-669e-5p, mmu-miR-669h-5p, mmu-miR-467d-5p, mmu-miR-296-3p, mmu-miR-466c-3p, mmu-miR-674-3p, mmu-miR-199b-5p, mmu-miR-5129-5p, mmu-miR-670-5p, mmu-miR-129b-5p, mmu-miR-10b-5p, mmu-miR-181a-5p, mmu-miR-181b-2-3p, mmu-miR-669a-3p, mmu-miR-10b-3p, mmu-miR-5129-3p, mmu-miR-130a-5p, mmu-miR-3091-3p, mmu-miR-6998-3p, mmu-miR-297c-3p,
mmu-miR-181b-5p, mmu-miR-684, mmu-miR-466b-5p, mmu-miR-181a-2-3p, mmu-miR-7004-3p, mmu-miR-6998-5p, mmu-miR-126b-3p, mmu-miR-124-3p, mmu-miR-466a-5p, mmu-miR-7221-3p, mmu-miR-7655-5p, mmu-miR-669i, mmu-miR-669m-3p, mmu-miR-669d-3p, mmu-miR-7005-3p, mmu-miR-7685-5p, mmu-miR-670-3p, mmu-miR-669p-3p, mmu-miR-1a-1-5p, mmu-miR-126b-5p, mmu-miR-126a-5p, mmu-miR-7001-5p, mmu-miR-499-5p, mmu-miR-219a-2-3p, mmu-miR-133a-3p,
mmu-miR-669o-3p, mmu-miR-7000-3p, mmu-miR-466f-3p, mmu-miR-466o-3p, mmu-miR-5622-3p, mmu-miR-7000-5p, mmu-miR-3473g, mmu-miR-466p-5p, mmu-miR-133a-5p, mmu-miR-219b-3p, mmu-miR-466l-3p, mmu-miR-7001-3p, mmu-miR-669g, mmu-miR-3087-3p, mmu-miR-103-2-5p, mmu-miR-669d-5p, mmu-miR-3090-5p, mmu-miR-669l-3p, mmu-miR-7004-5p, mmu-miR-7674-5p, mmu-miR-1955-5p, mmu-miR-669b-5p, mmu-miR-466n-3p, mmu-miR-3089-3p, mmu-miR-1a-3p,
mmu-miR-6999-5p, mmu-miR-466l-5p, mmu-miR-499-3p, mmu-miR-669k-3p, mmu-miR-297b-3p, mmu-miR-6973b-3p, mmu-miR-669j, mmu-miR-669a-3-3p, mmu-miR-669k-5p, mmu-miR-3960, mmu-miR-147-5p, mmu-miR-7005-5p, mmu-miR-5128, mmu-miR-669f-5p, mmu-miR-7224-5p, mmu-miR-669b-3p, mmu-miR-7678-3p, mmu-miR-466m-5p, mmu-miR-7006-3p, mmu-miR-6337, mmu-miR-6339, mmu-miR-467b-5p, mmu-miR-195b, mmu-miR-147-3p, mmu-miR-467a-3p,
mmu-miR-466f-5p, mmu-miR-466e-5p, mmu-miR-466o-5p, mmu-miR-219a-5p, mmu-miR-3088-5p, mmu-miR-1953, mmu-miR-199b-3p, mmu-miR-7685-3p, mmu-miR-511-3p, mmu-miR-7224-3p, mmu-miR-466h-5p, mmu-miR-466d-3p, mmu-miR-1952, mmu-miR-6335, mmu-miR-669h-3p, mmu-miR-297a-3p, mmu-miR-669f-3p, mmu-miR-669c-3p, mmu-miR-7674-3p, mmu-miR-6419, mmu-miR-6996-3p, mmu-miR-3967, mmu-miR-466g, mmu-miR-467d-3p, mmu-miR-5622-5p,
mmu-miR-129-5p, mmu-miR-6973b-5p, mmu-miR-126a-3p, mmu-miR-7222-3p, mmu-miR-7222-5p, mmu-miR-7665-3p, mmu-miR-7664-3p, mmu-miR-3474, mmu-miR-467e-3p, mmu-miR-133c, mmu-miR-298-5p, mmu-miR-7578, mmu-miR-669a-5p, mmu-miR-6999-3p, mmu-miR-466b-3p, mmu-miR-1954, mmu-miR-3087-5p, mmu-miR-6997-5p, mmu-miR-124-5p, mmu-miR-297a-5p, mmu-miR-466h-3p

microRNA set: Chromosome 2
